Set: carcinoma, squamous cell; esophageal neoplasms
Species: Homo sapiens
Database: Harmonizome dataset GAD Gene-Disease Associations
Description: disease cluster belonging to disease group cancer (Genetic Association Database)
Set type: disease
Association: gene-disease associations curated from genetic association studies
Measurement: genetic association by data aggregation from genome-wide association and other genetic association studies

Genes (49):
- ABCA4 (ATP binding cassette subfamily A member 4)
- ACYP2 (acylphosphatase 2)
- ADH1B (alcohol dehydrogenase 1B (class I), beta polypeptide)
- ALDH2 (aldehyde dehydrogenase 2 family member)
- BCL2 (BCL2 apoptosis regulator)
- CCND1 (cyclin D1)
- CDKN2A (cyclin dependent kinase inhibitor 2A)
- CRNN (cornulin)
- CYP2E1 (cytochrome P450 family 2 subfamily E member 1)
- DNAH8 (dynein axonemal heavy chain 8)
- DTL (denticleless E3 ubiquitin protein ligase adapter)
- EGF (epidermal growth factor)
- EGFR (epidermal growth factor receptor)
- EPG5 (ectopic P-granules 5 autophagy tethering factor)
- EPHB1 (EPH receptor B1)
- ERCC2 (ERCC excision repair 2, TFIIH core complex helicase subunit)
- FAS (Fas cell surface death receptor)
- FLACC1 (flagellum associated containing coiled-coil domains 1)
- GALNT13 (polypeptide N-acetylgalactosaminyltransferase 13)
- GPR158 (G protein-coupled receptor 158)
- GRIN3A (glutamate ionotropic receptor NMDA type subunit 3A)
- GSTP1 (glutathione S-transferase pi 1)
- IL18 (interleukin 18)
- KDM4C (lysine demethylase 4C)
- MGMT (O-6-methylguanine-DNA methyltransferase)
- MLH1 (mutL homolog 1)
- MTCL1 (microtubule crosslinking factor 1)
- MYH3 (myosin heavy chain 3)
- PACSIN1 (protein kinase C and casein kinase substrate in neurons 1)
- PALM2AKAP2 (PALM2 and AKAP2 fusion)
- PGLYRP2 (peptidoglycan recognition protein 2)
- PIK3C3 (phosphatidylinositol 3-kinase catalytic subunit type 3)
- PKP4 (plakophilin 4)
- PLCB1 (phospholipase C beta 1)
- PSD3 (pleckstrin and Sec7 domain containing 3)
- RUBCNL (rubicon like autophagy enhancer)
- SGCD (sarcoglycan delta)
- SLC9A9 (solute carrier family 9 member A9)
- SMYD3 (SET and MYND domain containing 3)
- SYNE1 (spectrin repeat containing nuclear envelope protein 1)
- TGFB1 (transforming growth factor beta 1)
- TGFBR2 (transforming growth factor beta receptor 2)
- TMC5 (transmembrane channel like 5)
- TP53 (tumor protein p53)
- UBE2E2 (ubiquitin conjugating enzyme E2 E2)
- XDH (xanthine dehydrogenase)
- XPA (XPA, DNA damage recognition and repair factor)
- XPC (XPC complex subunit, DNA damage recognition and repair factor)
- XRCC1 (X-ray repair cross complementing 1)
